# RO-3306

Organism: Homo sapiens
Source: KEA3, KinomeScan library
Content: kinases bound by a drug in KINOMEscan assays

Kinases bound (122):
AAK1, AURKA, AURKB, AURKC, AXL, BMP2K, BMPR1B, BMPR2, CAMKK2, CDC42BPA, CDC42BPB, CDK15, CDK19, CDK7, CDK8, CHEK1, CHEK2, CIT, CLK1, CLK2, CLK3, CLK4, COQ8A, CSNK1E, CSNK1G3,
CSNK2A1, CSNK2A2, DAPK1, DAPK2, DAPK3, DMPK, DYRK1A, DYRK1B, DYRK2, EGFR, EPHB6, FLT3, GAK, GRK7, HASP, HIPK1, HIPK2, HIPK3, HIPK4, IKBKB, INSR, IRAK1, IRAK4, JAK3, KC1G1,
KC1G2, KIT, KPCD, KPCD1, KPCD2, KPCD3, KPCL, LRRK2, M3K5, MAP3K15, MAP3K19, MAP4K2, MAP4K4, MAPK15, MAPK4, MAPKAPK2, MELK, MET, MINK1, MKNK2, MLCK, MP2K3, MYLK, MYLK2, MYLK4,
NEK1, NEK2, NUAK2, PAK2, PGFRA, PHKG2, PIK3C2B, PIK3C2G, PIK3CA, PIK3CB, PIK3CD, PIK3CG, PIM1, PIM2, PIM3, PIP4K2B, PIP5K1A, PKAC, PKN1, PKN2, PKNB, PLK4, PRKX, RIOK1, RIOK2,
RIOK3, RIPK2, ROCK1, ROCK2, RPS6KA2, RPS6KA4, RPS6KA5, SBK1, SGK1, SGK2, SGK3, SLK, SRPK3, STK11, STK17A, STK17B, STK33, TAOK1, TNIK, TSSK1B, ULK1, WNK3
